GO term: protein localization to prospore membrane
Species: Saccharomyces cerevisiae S288C
Database: Gene Ontology annotations
Description: A process in which a protein is transported to, or maintained in, a location within a prospore membrane.
Identifier: GO:1902657
Synonyms: protein localisation in prospore membrane; protein localisation to prospore membrane; protein localization in prospore membrane
Parent terms: is a protein localization to membrane
Aspect: biological process
Evidence codes: IBA biological aspect of ancestor; IDA direct assay

Genes annotated directly (1):
- SPO71 (Spo71p): involved in, IDA (has input VPS13) PMID:24036347; IBA
